Organism: Mus musculus
Source: Gene Ontology annotations
Aspect: biological process
Further genes annotated only to more specific terms: 426
Evidence codes: IBA biological aspect of ancestor; IDA direct assay; IEA electronic annotation; IGI genetic interaction; IMP mutant phenotype; ISO sequence orthology; ISS sequence or structural similarity; NAS non-traceable author statement

Genes annotated directly (41):
- Hltf (helicase-like transcription factor): involved in, IDA PMID:23415230
- Pax6 (paired box 6): acts upstream of or within, IMP (regulates neurogenesis) PMID:15548580 | involved in, ISO; IEA
- Ascl1 (achaete-scute family bHLH transcription factor 1): acts upstream of or within, IMP PMID:20144606; IMP (regulates neurogenesis) PMID:22991444 | involved in, IBA
- S100a10 (S100 calcium binding protein A10 (calpactin)): involved in, IDA PMID:23415230
- Wnt3 (WNT family member 3): involved in, IEA; ISO
- Ctnnb1 (catenin beta 1): involved in, NAS PMID:23377854
- Per2 (period circadian clock 2): involved in, IMP PMID:24268780
- Kdm1a (lysine (K)-specific demethylase 1A): acts upstream of or within, IGI with Jade2 PMID:25018020
- Chd7 (chromodomain helicase DNA binding protein 7): acts upstream of or within, IMP PMID:19279158
- Nos1 (nitric oxide synthase 1, neuronal): involved in, IDA PMID:21960957
- Ythdf2 (YTH N6-methyladenosine RNA binding protein 2): involved in, IMP PMID:29855337; ISS; IEA; ISO
- Hmgb2 (high mobility group box 2): involved in, IMP PMID:24391977
- Jade2 (jade family PHD finger 2): acts upstream of or within, IGI with Kdm1a PMID:25018020
- Dicer1 (dicer 1, ribonuclease type III): acts upstream of or within, IMP PMID:18184563
- Prune1 (prune exopolyphosphatase): involved in, IEA; ISO
- Fxr1 (FMR1 autosomal homolog 1): involved in, IDA PMID:28204491
- Hes1 (hes family bHLH transcription factor 1): acts upstream of or within, IGI with Hes5 (regulates neurogenesis) PMID:10804175; IGI with Hes5 (regulates neurogenesis) PMID:19050759; IGI with Hes3 (regulates neurogenesis) PMID:19050759 | involved in, IBA
- Hes3 (hes family bHLH transcription factor 3): acts upstream of or within, IGI with Hes1 (regulates neurogenesis) PMID:19050759; IGI with Hes5 (regulates neurogenesis) PMID:19050759 | involved in, IBA
- Il1b (interleukin 1 beta): involved in, ISO
- Hes5 (hes family bHLH transcription factor 5): acts upstream of or within, IGI with Hes1 (regulates neurogenesis) PMID:10804175; IGI with Hes1 (regulates neurogenesis) PMID:19050759; IGI with Hes3 (regulates neurogenesis) PMID:19050759 | involved in, IBA
- Rlim (ring finger protein, LIM domain interacting): involved in, IMP PMID:29742418
- Dll4 (delta like canonical Notch ligand 4): acts upstream of or within, IMP PMID:19389377
- Nf2 (neurofibromin 2): acts upstream of or within, IMP PMID:25433207
- Ezh2 (enhancer of zeste 2 polycomb repressive complex 2 subunit): acts upstream of or within, IMP PMID:20798045
- Pou4f1 (POU domain, class 4, transcription factor 1): acts upstream of or within, IMP PMID:19877281
- Bmal1 (basic helix-loop-helix ARNT like 1): involved in, IMP PMID:24268780
- Hoxb3 (homeobox B3): acts upstream of or within, IDA PMID:21320481
- Fezf1 (Fez family zinc finger 1): involved in, IGI with UniProtKB:Q9VQ56 PMID:20152183
- Yap1 (yes-associated protein 1): acts upstream of or within, ISO PMID:25433207
- Ferd3l (Fer3 like bHLH transcription factor): acts upstream of or within, IMP (regulates neurogenesis) PMID:20460368
- Mest (mesoderm specific transcript): involved in, IMP PMID:28501506
- Zfp335 (zinc finger protein 335): acts upstream of or within, IMP PMID:23178126
- Anxa2 (annexin A2): involved in, IDA PMID:23415230
- Slit2 (slit guidance ligand 2): involved in, IEA
- Ptk2 (PTK2 protein tyrosine kinase 2): involved in, IEA
- Sox2 (SRY (sex determining region Y)-box 2): acts upstream of or within, IGI with Six1 PMID:22513373; IGI with Eya1 PMID:22513373; IGI with Smarcc2 PMID:22513373; IGI with Smarca4 PMID:22513373
- Lef1 (lymphoid enhancer binding factor 1): involved in, NAS PMID:23377854
- Notch1 (notch 1): acts upstream of or within, IMP PMID:9102301
- Dll1 (delta like canonical Notch ligand 1): acts upstream of or within, IMP PMID:19389377 | involved in, IMP PMID:18997111
- Fezf2 (Fez family zinc finger 2): involved in, IGI with UniProtKB:Q9VQ56 PMID:20152183
- Dock7 (dedicator of cytokinesis 7): involved in, IMP PMID:22842144

Genes annotated directly: involved in, IBA (10):
Ascl2, Bhlhe40, Bhlhe41, Helt, Hes2, Hes6, Hes7, Hey1, Hey2, Heyl

Complexes and other annotated entities (2):
- beta1-catenin - LEF1 complex: involved in, NAS PMID:23377854
- SMARCA3 - Annexin A2 - S100-A10 complex: involved in, IDA PMID:23415230

GO term: regulation of neurogenesis
Any process that modulates the frequency, rate or extent of neurogenesis, the generation of cells in the nervous system.
Identifier: GO:0050767
Parent terms: is a regulation of nervous system development; is a regulation of cell development
Regulates: regulates neurogenesis
Child terms with annotated genes: regulation of gliogenesis (146); negative regulation of neurogenesis (160); positive regulation of neurogenesis (320)
